# JUN kinase binding

Organism: Bos taurus
Source: Gene Ontology annotations
Aspect: molecular function
Evidence codes: IBA biological aspect of ancestor; IEA electronic annotation; ISS sequence or structural similarity

Binding to JUN kinase, an enzyme that catalyzes the phosphorylation and activation of members of the JUN family.

Genes annotated directly (6):
- RNF13 (ring finger protein 13): enables, ISS; IEA
- SPAG9 (sperm associated antigen 9): enables, IBA; IEA
- MAD2L2 (mitotic arrest deficient 2 like 2): enables, IEA; ISS
- MAPK8IP2 (mitogen-activated protein kinase 8 interacting protein 2): enables, IBA
- DUSP16 (dual specificity phosphatase 16): enables, IEA
- DUSP10 (dual specificity phosphatase 10): enables, IEA

Identifier: GO:0008432
Synonyms: JNK binding
Parent terms: is a protein kinase binding
